Bothrops moojeni: curated Gene Ontology annotations
Source: UniProt-GOA
Evidence codes: EXP inferred from experiment; IDA direct assay

L-amino-acid oxidase activity (molecular function, GO:0001716)
- Q6TGQ8 (L-amino-acid oxidase BmooLAAO-I): enables, EXP PMID:30534149; enables, IDA PMID:17320169

L-phenylalaine oxidase activity (molecular function, GO:0106329)
- Q6TGQ8: enables, EXP PMID:30534149; enables, EXP PMID:17320169

metalloendopeptidase activity (molecular function, GO:0004222)
- P85314 (Snake venom metalloproteinase BmooMPalpha-I): enables, IDA PMID:18187176

extracellular region (cellular component, GO:0005576)
- P0C7S0 (Bradykinin-potentiating peptide 13a): located in, EXP PMID:18200607
- P85314: located in, IDA PMID:18187176; located in, EXP PMID:18187176
- P0DKR0 (Zinc metalloproteinase-disintegrin-like moojenin): located in, EXP PMID:22975266
- Q9I834 (Basic phospholipase A2 homolog myotoxin II): located in, EXP PMID:9637370
- P82114 (Basic phospholipase A2 homolog MjTX-I): located in, EXP PMID:10620318
- C0HMB6 (Disintegrin Moojecin): located in, EXP PMID:39197621
- Q6TGQ8: located in, EXP PMID:11162565; located in, IDA PMID:17320169
- Q8AYA2 (Phospholipase A2 myotoxin inhibitor protein): located in, EXP PMID:12604331
- P0DQT6 (Snake venom metalloproteinase BmooMP-I): located in, EXP PMID:32946987

venom-mediated fibrinogenolysis (biological process, GO:0044485)
- P85314: involved in, IDA PMID:18187176

venom-mediated perturbation of biological process (biological process, GO:0035738)
- Q6TGQ8: involved in, IDA PMID:17320169
